TRIIODOTHYRONINE LEVELS AND THYROXINE LEVELS
Homo sapiens, Enrichr library GWAS Catalog 2025

Set type: genes mapped to variants associated with a trait
Resource: https://www.ebi.ac.uk/gwas

Genes (11):
ABCB9 CCDC80 EGFL7 EPHB2 GALNT13 INSIG1 MAPK12 RARS1 STN1 TIAM2 ZNF616
